regulation of dopaminergic neuron differentiation (GO:1904338)
Homo sapiens, miEAA, GO Annotations indirect mature

microRNAs (31):
hsa-let-7b-5p, hsa-let-7c-3p, hsa-miR-1-3p, hsa-miR-10a-5p, hsa-miR-10b-5p, hsa-miR-141-3p, hsa-miR-152-3p, hsa-miR-182-5p, hsa-miR-21-5p, hsa-miR-22-3p, hsa-miR-221-3p, hsa-miR-29a-3p, hsa-miR-29a-5p, hsa-miR-29c-3p, hsa-miR-31-5p, hsa-miR-3177-5p, hsa-miR-329-3p, hsa-miR-335-5p, hsa-miR-342-3p, hsa-miR-371a-3p, hsa-miR-372-3p, hsa-miR-373-3p, hsa-miR-4704-3p, hsa-miR-493-3p, hsa-miR-501-5p,
hsa-miR-511-3p, hsa-miR-615-3p, hsa-miR-744-5p, hsa-miR-769-3p, hsa-miR-9-5p, hsa-miR-93-3p
